Relations of Homo sapiens LPCAT3 in curated interaction databases, through Pathway Commons

LPCAT3 interacts with AQP3 (BioGRID) [PMID 33961781]; ATP5F1C (BioGRID) [PMID 33961781]; ATP5PF (BioGRID) [PMID 33961781]; C3AR1 (IntAct/BioGRID) [PMID 28514442, 33961781]; CAPZA2 (BioGRID) [PMID 33961781]; CCR6 (BioGRID) [PMID 33961781]; CD63 (BioGRID) [PMID 33961781]; CHRM4 (IntAct/BioGRID) [PMID 28514442, 33961781]; CLPP (BioGRID) [PMID 32628020]; CMTM5 (BioGRID) [PMID 33961781]; CRELD1 (BioGRID) [PMID 33961781]; CSGALNACT1 (BioGRID) [PMID 33961781]; CXCR4 (BioGRID) [PMID 33961781]; FBXL4 (IntAct/BioGRID) [PMID 28514442]; FFAR1 (BioGRID) [PMID 33961781]; GCGR (BioGRID) [PMID 33961781]; GPR17 (BioGRID) [PMID 33961781]; GPR182 (BioGRID) [PMID 33961781]; GYPB (IntAct/BioGRID) [PMID 28514442, 33961781]; HCST (BioGRID) [PMID 33961781]; HNF4A (BIND) [PMID 14988562]; HNRNPL (BioGRID) [PMID 28611215]; HTR2C (IntAct/BioGRID) [PMID 28514442, 33961781]; IFT70B (IntAct/BioGRID) [PMID 27173435]; IL2RA (BioGRID) [PMID 33961781].
LPCAT3 interacts with IPPK (IntAct/BioGRID) [PMID 28514442]; KCNE1 (BioGRID) [PMID 33961781]; KCNK1 (BioGRID) [PMID 33961781]; KDELR3 (IntAct/BioGRID) [PMID 28514442, 33961781]; KRTCAP2 (BioGRID) [PMID 33961781]; LPAR1 (IntAct/BioGRID) [PMID 28514442]; LPAR6 (IntAct/BioGRID) [PMID 26186194, 28514442]; MLNR (BioGRID) [PMID 33961781]; OPRL1 (BioGRID) [PMID 33961781]; OPRM1 (IntAct/BioGRID) [PMID 28514442, 33961781]; PARP1 (BioGRID) [PMID 35013556]; PDE2A (BioGRID) [PMID 33087821]; PLD5 (BioGRID) [PMID 33961781]; PLEKHA4 (BioGRID) [PMID 31091453]; POMK (IntAct/BioGRID) [PMID 26186194, 28514442, 33961781]; PRKD2 (BioGRID) [PMID 30652415]; PTDSS1 (BioGRID) [PMID 33961781]; PTH1R (BioGRID) [PMID 33961781]; RAB7A (BioGRID) [PMID 34432599]; RAMP2 (BioGRID) [PMID 33961781]; SIRT7 (BioGRID) [PMID 26867678]; SLC22A16 (IntAct/BioGRID) [PMID 28514442, 33961781]; SLC22A4 (BioGRID) [PMID 33961781]; SLC22A6 (IntAct/BioGRID) [PMID 28514442, 33961781]; SLC24A3 (BioGRID) [PMID 33961781].
LPCAT3 interacts with SLC26A6 (BioGRID) [PMID 33961781]; SLC5A6 (BioGRID) [PMID 33961781]; SLC5A8 (IntAct/BioGRID) [PMID 28514442]; SLC6A20 (BioGRID) [PMID 33961781]; SYVN1 (BioGRID) [PMID 31056421]; TACR1 (IntAct/BioGRID) [PMID 28514442]; TCTN2 (IntAct/BioGRID) [PMID 26638075]; TCTN3 (IntAct/BioGRID) [PMID 26638075]; TGOLN2 (BioGRID) [PMID 35696571]; TMEM72 (BioGRID) [PMID 33961781]; TNFSF18 (BioGRID) [PMID 33961781]; TRIM67 (BioGRID) [PMID 36215168]; TSPAN15 (BioGRID) [PMID 33961781]; TSPAN2 (IntAct/BioGRID) [PMID 28514442]; TSPAN8 (BioGRID) [PMID 33961781]; TTYH1 (BioGRID) [PMID 33961781]; UPK1A (IntAct/BioGRID) [PMID 28514442]; VIPR1 (BioGRID) [PMID 33961781]; VIRMA (BioGRID) [PMID 29507755]; VTN (IntAct/BioGRID) [PMID 28514442, 33961781].